Organism: Mus musculus
Source: Gene Ontology annotations
Aspect: biological process
Evidence codes: IBA biological aspect of ancestor; IDA direct assay; IEA electronic annotation; IMP mutant phenotype; ISO sequence orthology

Genes annotated directly (3):
- Marchf8 (membrane associated ring-CH-type finger 8): involved in, IDA PMID:16785530; IBA; IEA
- Ap3b1 (adaptor-related protein complex 3, beta 1 subunit): involved in, IMP (occurs in dendritic cell) PMID:22560444
- Marchf1 (membrane associated ring-CH-type finger 1): involved in, IMP PMID:17255932; IMP PMID:19917682; IBA; IEA; 1 more

Further genes annotated to more specific terms (20):
B2m, Cd74, Ctse, Ctss, Fcer1g, Fcgr2b, H2-Aa, H2-Ab1, H2-DMa, H2-DMb1, H2-DMb2, H2-Ea, H2-Eb1, H2-Oa, H2-Ob, Ifi30, Lgmn, Pikfyve, Traf6, Unc93b1

GO term: antigen processing and presentation of peptide antigen via MHC class II
The process in which an antigen-presenting cell expresses a peptide antigen on its cell surface in association with an MHC class II protein complex. The peptide antigen is typically, but not always, processed from a whole protein.
Identifier: GO:0002495
Synonyms: peptide antigen processing and presentation via MHC class II
Parent terms: is a antigen processing and presentation of peptide or polysaccharide antigen via MHC class II; is a antigen processing and presentation of peptide antigen
Child terms with annotated genes: peptide antigen assembly with MHC class II protein complex (10); antigen processing and presentation of exogenous peptide antigen via MHC class II (20)
